Sexual and gender identity disorders
Homo sapiens, Enrichr library PheWeb 2019

Set type: genes mapped to variants associated with a trait
Resource: http://pheweb.sph.umich.edu/

Genes (34):
OR4C15 OR5W2 OR5I1 PGM2L1 ARHGAP26 ZPLD1 PSMD1 SYNDIG1 NT5M OR10AG1 HS3ST3A1 ARMC9 STK39 TENM2 PTPRD OR5D16 TM4SF19 HLA-DRB1 SLC40A1 COXFA4 FANCD2 AUTS2 CCNC ENSG00000273331 ECI2
KCNMB2 GRID2 OR5AS1 TP63 TRIM51 ANK2 OR5F1 TERF1 CCDC171
